perinuclear endoplasmic reticulum
Candida dubliniensis CD36, Gene Ontology annotations

The portion of endoplasmic reticulum, the intracellular network of tubules and cisternae, that occurs near the nucleus. The lumen of the perinuclear endoplasmic reticulum is contiguous with the nuclear envelope lumen (also called perinuclear space), the region between the inner and outer nuclear membranes.

Identifier: GO:0097038
Synonyms: perinuclear ER
Parent terms: is a cellular anatomical structure; part of endoplasmic reticulum; part of perinuclear region of cytoplasm
Child terms with annotated genes: perinuclear endoplasmic reticulum lumen (1); perinuclear endoplasmic reticulum membrane (2)
Aspect: cellular component
Evidence codes: IEA electronic annotation

Genes annotated directly: located in, IEA (5):
ERG11, CHO2, OLE1, ARE2, CD36_15730

Further genes annotated to more specific terms (3):
- CD36_60900 (uncharacterized protein)
- CWH43 (Cwh43p)
- KAR2 (Hsp70 family ATPase)
